microRNA set: PGM3
Species: Homo sapiens
Database: miEAA, miRTarBase mature

microRNAs (55):
- hsa-let-7b-5p
- hsa-miR-1245a
- hsa-miR-125a-5p
- hsa-miR-126-5p
- hsa-miR-1282
- hsa-miR-192-5p
- hsa-miR-193a-3p
- hsa-miR-193b-3p
- hsa-miR-20a-3p
- hsa-miR-215-5p
- hsa-miR-216b-5p
- hsa-miR-30a-5p
- hsa-miR-30b-5p
- hsa-miR-30c-5p
- hsa-miR-30d-5p
- hsa-miR-30e-5p
- hsa-miR-3145-3p
- hsa-miR-3190-5p
- hsa-miR-331-5p
- hsa-miR-33a-5p
- hsa-miR-33b-5p
- hsa-miR-340-5p
- hsa-miR-3689a-5p
- hsa-miR-3689b-5p
- hsa-miR-3689e
- hsa-miR-3689f
- hsa-miR-4252
- hsa-miR-4275
- hsa-miR-4496
- hsa-miR-455-3p
- hsa-miR-4701-5p
- hsa-miR-4714-3p
- hsa-miR-4793-3p
- hsa-miR-483-3p
- hsa-miR-500a-3p
- hsa-miR-507
- hsa-miR-548ac
- hsa-miR-548at-3p
- hsa-miR-548ay-3p
- hsa-miR-548bb-3p
- hsa-miR-548d-3p
- hsa-miR-548h-3p
- hsa-miR-548z
- hsa-miR-557
- hsa-miR-588
- hsa-miR-6072
- hsa-miR-6509-5p
- hsa-miR-676-5p
- hsa-miR-6891-3p
- hsa-miR-767-5p
- hsa-miR-7703
- hsa-miR-7844-5p
- hsa-miR-8062
- hsa-miR-8079
- hsa-miR-944
